# FOXB1 (forkhead box B1)

Organism: Homo sapiens
Source: DoRothEA, low-confidence levels D and E
Confidence scale: A (highest, curated) to E (lowest, predicted from motifs or co-expression)

Confidence E, positive mode of regulation (417):
AACS, AASDHPPT, ABCA10, ABCA5, ACBD7, ACKR4, ACP3, ACTRT3, ADAM17, ADGRA1, ADGRF3, ADGRV1, ADI1, ADPGK, AGMO, AGTPBP1, AGXT2, AHI1, AK3, AKR1C3, ALAS2, ALDH4A1, ALG1, ANAPC5, ANKRD10,
ANKRD17, ANKRD36, ANKUB1, ANXA10, ARAF, ARHGAP24, ARHGAP32, ARL5A, ARMC2, ARMC8, ARSB, ATP1B2, ATR, ATXN3, AUNIP, BCLAF1, BDH1, BEX1, BOLA1, BSX, BTBD8, BTN3A3, C10orf90, C21orf140, CABLES1,
CAMSAP2, CARD16, CASP1, CATSPER3, CCDC178, CCDC82, CCDC85A, CCDC88A, CCDC91, CDH10, CDH12, CDKL3, CDKN2D, CDS1, CEP112, CEP15, CEP290, CFAP206, CFAP47, CFAP91, CFLAR, CHCHD3, CHD2, CIMIP2A, CLRN3,
CNOT1, CNRIP1, CNTNAP3B, COBLL1, COL1A2, COLEC11, COX15, CPLANE1, CRB1, CRP, CS, CSPP1, CTXN2, CYC1, DCDC1, DGKB, DGKH, DHX15, DICER1, DIRAS3, DLGAP3, DMBT1, DNAH1, DNAJC16, DNASE2B,
DST, DYDC2, E2F4, EFCAB11, EFCAB14, EFL1, EGFR, EHD2, EIF2AK4, ENAM, ENPEP, ERG, ERP27, ETS1, EVI2B, EWSR1, EYS, F10, FABP1, FAM149B1, FAM169A, FAM169BP, FAM170B, FAM177B, FAM193B,
FASTKD1, FBXL4, FCHSD2, FGF13, FGFBP1, FIS1, FKBP15, FOSL2, FOXP1, FRG2C, FRMD4B, FRMD6, FRY, FRYL, FSIP2, FZD6, GALNT13, GET4, GFRA4, GRIP1, GRPR, GTF2F2, GTF3C3, GUCY2D, GYS1,
GZMA, H2BC18, H3-3B, HADH, HEPH, HEXB, HK1, HLA-DRB1, HMBOX1, HMGA2, HMGCL, HMGCR, HMGN3, HNRNPU, HPF1, HRH1, HTATSF1, HTN1, HTN3, HTR4, HYAL1, ICOS, IL22RA1, INTS8, JAM3,
JMY, KANK1, KCNS3, KCTD3, KDM4E, KIT, KMT2E, KPNA1, KRTAP23-1, LACTB2, LAMA4, LCA5L, LCE1F, LDB2, LHFPL5, LIPI, LMNTD1, LRPPRC, LRRC37A3, LRRD1, MAGEA9B, MAIP1, MALRD1, MANSC4, MAP3K2,
MARCHF7, MBD5, MCM9, MCTP1, MED15, MEF2A, MEPE, METTL27, MICOS10, MICOS10-NBL1, MID1, MINDY4, MIOS, MITF, MRPL16, MTFR1L, MTHFD2, MTNR1B, MYBPC1, MYCBP2, NADK2, NARF, NBAS, NCAM2, NCOA6,
NDST1, NDUFA6, NEB, NEURL1, NFATC3, NIPAL2, NIPSNAP3A, NMD3, NOTO, NOX5, NPEPPS, NT5C3A, NTSR2, NUP98, NXPE1, OMA1, OR11H1, OR11H12, OR11H2, OR1K1, OR1M1, OR2A12, OR2L3, OR4C12, OR4K14,
OR4K17, OR51I2, OR51S1, OR52E6, OR52J3, OR5B21, OR5K1, OR5K2, OR6N2, OR7A17, OSBPL6, PACRG, PAK3, PALLD, PALM2AKAP2, PAM, PAN3, PAPOLG, PARP15, PATJ, PAXIP1, PBLD, PCDHB12, PCM1, PCNX1,
PDE7A, PDLIM3, PELI2, PGM3, PHC2, PHIP, PHTF2, PICALM, PIGS, PJA1, PKP4, PLCH1, PLEKHG6, PLEKHG7, PLGRKT, PMS2, POLA2, PPFIA2, PPIH, PPP2R5D, PRPS2, PRRC2C, PRRG4, PSEN2, PSMD5,
RBFOX2, RCC1L, RFX3, RGS4, RGSL1, RIMS2, RNF14, RNF217, RNF7, ROBO1, RORC, RSPH10B, RTP5, RUVBL2, RYR2, SATB2, SAXO5, SBNO1, SDK1, SDR9C7, SERPINA10, SERPINE2, SFPQ, SH3D19, SHLD2,
SIDT1, SIGLECL1, SIN3B, SKAP2, SLA, SLC12A1, SLC25A30, SLC36A4, SLC8A1, SOX5, SP110, SPECC1L, SPG11, SPRR2D, SPRR2E, SPTY2D1, SRD5A3, SRPK2, SSBP1, ST7, STARD13, STON1-GTF2A1L, STOX2, STT3A, SUCNR1,
SULT1E1, SUN1, SYCP2L, SYNE1, TAAR6, TAS2R14, TAS2R9, TAX1BP1, TBC1D23, TBP, TDP1, TFAP2D, TFPI, TLK1, TLN2, TMCC2, TMCC3, TMEM165, TMEM220, TMEM53, TMOD3, TNPO1, TRGC1, TRIO, TRMT9B,
TSC22D1, TSLIG3A, TSPAN18, TTC29, TTLL12, TUBGCP4, TXN2, TXNRD1, UAP1, UGT2B11, USF1, USP22, USP33, USP43, UTY, VPS13B, WDR27, WDR36, WRN, YIF1B, YIPF4, YTHDC2, YY1AP1, ZBTB11, ZEB2,
ZFHX4, ZFP2, ZNF195, ZNF225, ZNF233, ZNF334, ZNF345, ZNF385B, ZNF449, ZNF462, ZNF532, ZNF572, ZNF592, ZNF611, ZNF614, ZNF85, ZPLD1
